# Hyperprolinemia type 2

Organism: Homo sapiens
Source: Orphanet rare diseases and associated genes

Hyperprolinemia type 2 is an autosomal recessive proline metabolism disorder due to pyroline-5-carboxylate dehydrogenase deficiency. The condition is often benign but clinical signs may include seizures, intellectual deficit and mild developmental delay.

Associated genes (1):
- ALDH4A1 (aldehyde dehydrogenase 4 family member A1): disease-causing germline mutation(s), PMID:9700195

Identifier: ORPHA:79101
Parent terms: is a Disorder of proline metabolism; is a Neurometabolic disease; is a Amino acid or protein metabolism disease with epilepsy
